REEP4
Homo sapiens, miEAA, miRTarBase mature

microRNAs (60):
hsa-let-7b-5p hsa-miR-1251-3p hsa-miR-1263 hsa-miR-150-3p hsa-miR-188-3p hsa-miR-193b-3p hsa-miR-26a-5p hsa-miR-26b-5p hsa-miR-296-5p hsa-miR-3121-3p hsa-miR-3202 hsa-miR-324-5p hsa-miR-3616-3p hsa-miR-3655 hsa-miR-377-3p hsa-miR-4265 hsa-miR-4271 hsa-miR-4289 hsa-miR-4292 hsa-miR-4296 hsa-miR-4322 hsa-miR-4433a-5p hsa-miR-4433b-5p hsa-miR-4436b-3p hsa-miR-4632-5p
hsa-miR-4646-3p hsa-miR-4655-5p hsa-miR-4708-3p hsa-miR-4725-3p hsa-miR-4747-5p hsa-miR-504-5p hsa-miR-5196-5p hsa-miR-543 hsa-miR-596 hsa-miR-615-3p hsa-miR-6501-3p hsa-miR-6724-5p hsa-miR-6731-5p hsa-miR-6732-3p hsa-miR-6735-5p hsa-miR-6741-5p hsa-miR-6748-5p hsa-miR-6752-3p hsa-miR-6753-5p hsa-miR-6759-5p hsa-miR-6760-5p hsa-miR-6773-5p hsa-miR-6780b-5p hsa-miR-6791-5p hsa-miR-6793-5p
hsa-miR-6796-5p hsa-miR-6849-3p hsa-miR-6879-5p hsa-miR-7515 hsa-miR-770-5p hsa-miR-7843-5p hsa-miR-8085 hsa-miR-9-5p hsa-miR-939-3p hsa-miR-95-5p
